# Ste20 kinases (STE20)

Organism: Drosophila melanogaster
Source: FlyBase gene groups

P21-activated kinases (PAK) (3):
Pak3, Pak, mbt

Germinal center kinases (GCK) (8):
- hpo (hippo)
- hppy (happyhour)
- fray (frayed)
- GckIII (Germinal centre kinase III)
- Tao (Tao)
- msn (misshapen)
- ninaC (neither inactivation nor afterpotential C)
- Slik (Sterile20-like kinase)

Identifier: FBgg0000238
Parent terms: subgroup of Ste kinases (STE)
Child terms with annotated genes: P21-activated kinases (PAK) (3); Germinal center kinases (GCK) (8)
